# cataract 6 multiple types

Organism: Mus musculus
Source: Rat Genome Database disease ontology annotations
Evidence codes: IAGP association of genotype and phenotype; ISO sequence orthology

A cataract that has material basis in heterozygous mutation in the EPHA2 gene on chromosome 1p36.

Genes annotated directly (1):
- Epha2 (Eph receptor A2): IAGP from MouseDO; ISO from OMIM; ISO from ClinVar PMID:16199547

Identifier: DOID:0110229
Synonyms: age-cortical cataract 2; age-related cortical cataract 2; age-related cortical cataract 6; ARCC2; CTPP1; CTRCT6
Parent terms: is a autosomal dominant disease; is a cataract
